Gene list: HGF
Species: Homo sapiens
Database: Harmonizome dataset Pathway Commons Protein-Protein Interactions
Description: hepatocyte growth factor (hepapoietin A; scatter factor). Hepatocyte growth factor regulates cell growth, cell motility, and morphogenesis by activating a tyrosine kinase signaling cascade after binding to the proto-oncogenic c-Met receptor. Hepatocyte growth factor is secreted by mesenchymal cells and acts as a multi-functional cytokine on cells of mainly epithelial origin. Its ability to stimulate mitogenesis, cell motility, and matrix invasion gives it a central role in angiogenesis, tumorogenesis, and tissue regeneration. It is secreted as a single inactive polypeptide and is cleaved by serine proteases into a 69-kDa alpha-chain and 34-kDa beta-chain. A disulfide bond between the alpha and beta chains produces the active, heterodimeric molecule. The protein belongs to the plasminogen subfamily of S1 peptidases but has no detectable protease activity. Alternative splicing of this gene produces multiple transcript variants encoding different isoforms. [provided by RefSeq, Jul 2008] (NCBI Entrez Gene Database, 3082)
Link: http://www.ncbi.nlm.nih.gov/gene/3082
Set type: interacting protein
Association: protein-protein associations from low-throughput or high-throughput protein-protein interaction data
Measurement: association by data aggregation

Genes (48):
- ARF6 (ARF GTPase 6)
- BCAR1 (BCAR1 scaffold protein, Cas family member)
- CBL (Cbl proto-oncogene)
- CD44 (CD44 molecule (IN blood group))
- CDC42 (cell division cycle 42)
- CDH1 (cadherin 1)
- CLEC3B (C-type lectin domain family 3 member B)
- CRK (CRK proto-oncogene, adaptor protein)
- CTNNA1 (catenin alpha 1)
- CTNNB1 (catenin beta 1)
- CTNND1 (catenin delta 1)
- F11 (coagulation factor XI)
- FN1 (fibronectin 1)
- GAB1 (GRB2 associated binding protein 1)
- GAB2 (GRB2 associated binding protein 2)
- HGFAC (HGF activator)
- HGS (hepatocyte growth factor-regulated tyrosine kinase substrate)
- HPN (hepsin)
- HRAS (HRas proto-oncogene, GTPase)
- JUP (junction plakoglobin)
- KLKB1 (kallikrein B1)
- KPNB1 (karyopherin subunit beta 1)
- LCN2 (lipocalin 2)
- MAPK1 (mitogen-activated protein kinase 1)
- MAPK3 (mitogen-activated protein kinase 3)
- MAPK8 (mitogen-activated protein kinase 8)
- MET (MET proto-oncogene, receptor tyrosine kinase)
- MUC20 (mucin 20, cell surface associated)
- NRP1 (neuropilin 1)
- PIK3CA (phosphatidylinositol-4,5-bisphosphate 3-kinase catalytic subunit alpha)
- PIK3R1 (phosphoinositide-3-kinase regulatory subunit 1)
- PLAU (plasminogen activator, urokinase)
- PLAUR (plasminogen activator, urokinase receptor)
- PLCG1 (phospholipase C gamma 1)
- PTPN1 (protein tyrosine phosphatase non-receptor type 1)
- PTPN11 (protein tyrosine phosphatase non-receptor type 11)
- PTPN2 (protein tyrosine phosphatase non-receptor type 2)
- PTPRJ (protein tyrosine phosphatase receptor type J)
- RAC1 (Rac family small GTPase 1)
- RAPGEF1 (Rap guanine nucleotide exchange factor 1)
- SDC1 (syndecan 1)
- SDC2 (syndecan 2)
- SH3GL2 (SH3 domain containing GRB2 like 2, endophilin A1)
- SH3KBP1 (SH3 domain containing kinase binding protein 1)
- SRC (SRC proto-oncogene, non-receptor tyrosine kinase)
- SRPX2 (sushi repeat containing protein X-linked 2)
- ST14 (ST14 transmembrane serine protease matriptase)
- VTN (vitronectin)
